Organism: Homo sapiens
Source: Harmonizome dataset GeneRIF Biological Term Annotations
Set type: biological term
Association: gene-biological term associations from literature-supported statements describing functions of genes
Measurement: association by literature curation

Genes (38):
- BRCA2 (BRCA2 DNA repair associated)
- BST2 (bone marrow stromal cell antigen 2)
- C3 (complement C3)
- CDK9 (cyclin dependent kinase 9)
- CFTR (CF transmembrane conductance regulator)
- CISD1 (CDGSH iron sulfur domain 1)
- CNR1 (cannabinoid receptor 1)
- CTLA4 (cytotoxic T-lymphocyte associated protein 4)
- CYP21A1P (cytochrome P450 family 21 subfamily A member 1, pseudogene)
- CYP21A2 (cytochrome P450 family 21 subfamily A member 2)
- ELK4 (ETS transcription factor ELK4)
- EWSR1 (EWS RNA binding protein 1)
- FGF19 (fibroblast growth factor 19)
- FGF21 (fibroblast growth factor 21)
- FGF23 (fibroblast growth factor 23)
- FLI1 (Fli-1 proto-oncogene, ETS transcription factor)
- G6PC1 (glucose-6-phosphatase catalytic subunit 1)
- GOLM1 (golgi membrane protein 1)
- GPHN (gephyrin)
- HINT1 (histidine triad nucleotide binding protein 1)
- IL1B (interleukin 1 beta)
- IL27 (interleukin 27)
- IL2RB (interleukin 2 receptor subunit beta)
- IL2RG (interleukin 2 receptor subunit gamma)
- KCNA2 (potassium voltage-gated channel subfamily A member 2)
- KCNH2 (potassium voltage-gated channel subfamily H member 2)
- KLB (klotho beta)
- KMT2A (lysine methyltransferase 2A)
- NAA35 (N-alpha-acetyltransferase 35, NatC auxiliary subunit)
- NCAM1 (neural cell adhesion molecule 1)
- PALB2 (partner and localizer of BRCA2)
- PCSK9 (proprotein convertase subtilisin/kexin type 9)
- SLC45A3 (solute carrier family 45 member 3)
- SLC7A14 (solute carrier family 7 member 14)
- SLC7A2 (solute carrier family 7 member 2)
- TEK (TEK receptor tyrosine kinase)
- TERT (telomerase reverse transcriptase)
- TNFRSF10B (TNF receptor superfamily member 10b)

Gene set: chimera
